Set: organelle assembly (GO:0070925)
Species: Caenorhabditis elegans
Database: WormEnrichr library GO Biological Process GeneRIF Predicted zscore
Set type: genes predicted for the term from their co-expression with genes already linked to it

Genes (200):
aat-3, aex-3, ama-1, anoh-2, apa-2, arcp-1, attf-3, B0198.3, bltp-2, bug-1, C03H5.6, cam-1, cbp-1, cdh-1, cdh-4, ceh-44, cest-19, cfi-1, cha-1, che-3, cip-2A, cla-1, cls-3, coh-1, cpna-5,
crb-1, csk-1, daf-1, daf-19, daf-2, daf-3, daf-4, daf-5, ddr-2, dgk-1, dgk-3, dip-2, dmsr-8, dpy-21, dys-1, egl-10, egl-2, egl-27, elks-1, F10E7.9, F28E10.1, F32B5.7, F39C12.1, F46H5.4, F54C8.6,
F54G2.1, fmi-1, fmil-1, fnip-2, frm-8, gbb-1, gck-4, gei-8, gfrl-1, glc-3, gogo-1, gpa-7, grk-1, grk-2, hda-4, hecd-1, hmp-2, ida-1, ilcr-1, jac-1, jip-1, jmjd-2, jnk-1, K09F5.6, lad-2,
let-526, let-711, let-765, lin-14, lin-59, lrk-1, lrp-2, lst-6, M02E1.1, mab-20, maco-1, madd-2, magi-1, magu-1, mapk-15, max-1, mca-3, mfsd-6, mgl-3, mig-38, miz-1, mpz-1, mrck-1, mtm-3, mtm-6,
nca-2, nhl-3, nlr-1, nrx-1, nsf-1, olrn-1, osm-1, pac-1, pde-3, phkb-1, pis-1, plc-1, plx-1, plx-2, pmr-1, pqn-41, pqn-65, pqn-87, ptp-1, ptp-3, qui-1, R04E5.8, R10F2.5, rbc-1, rbc-2,
rbf-1, rga-9, rgs-6, rig-4, rimb-1, rin-1, rpi-2, rpm-1, sam-10, sax-2, sax-3, sax-7, sdc-3, sel-2, set-16, slo-1, sma-9, snrp-200, snx-27, spc-1, src-1, ssl-1, syd-1, syg-1, syg-2,
T04C9.1, tba-5, tbc-8, ten-1, tftc-1, tol-1, trk-1, trp-2, trp-4, trpp-9, trr-1, tub-2, twk-2, twk-39, unc-10, unc-104, unc-16, unc-2, unc-26, unc-31, unc-33, unc-34, unc-40, unc-41, unc-44,
unc-53, unc-70, unc-71, unc-73, unc-79, unc-80, vab-1, vps-50, W03G11.4, wdfy-3, Y106G6G.2, Y39G10AR.11, Y43F8C.3, Y50D7A.8, Y54G2A.26, Y64G10A.7, Y71H2B.8, Y73F8A.5, Y75B8A.13, Y79H2A.3, zag-1, zfh-2, zfp-1, ZK287.1, zoo-1
